Organism: Macaca mulatta
Source: Gene Ontology annotations
Aspect: biological process
Evidence codes: IEA electronic annotation

Genes annotated directly (3):
- B2M (beta-2-microglobulin): involved in, IEA
- MAMU-E (major histocompatibility complex, class I, E): involved in, IEA
- MAMU-F (major histocompatibility complex, class I, F): involved in, IEA

GO term: antigen processing and presentation of exogenous peptide antigen via MHC class Ib
The process in which an antigen-presenting cell expresses a peptide antigen of exogenous origin on its cell surface in association with an MHC class Ib protein complex. The peptide is typically a fragment of a larger exogenous protein which has been degraded within the cell. Class Ib here refers to non-classical class I molecules, such as those of the HLA-E gene family.
Identifier: GO:0002477
Synonyms: exogenous peptide antigen processing and presentation via MHC class Ib
Parent terms: is a antigen processing and presentation of peptide antigen via MHC class Ib; is a antigen processing and presentation of exogenous peptide antigen
